Organism: Mus musculus
Source: singleCellBase
Tissue: Small intestine

Markers, PMID 31195149 (1):
- Ada (adenosine deaminase)

Cell type: Villus, Small intestine
Papers: Single-Cell Analysis Reveals Regional Reprogramming During Adaptation to Massive Small Bowel Resection in Mice
